Organism: Homo sapiens
Source: Enrichr library Virus-Host PPI P-HIPSTer 2020
Set type: human proteins that interact, or are predicted to interact, with a virus or viral protein
Resource: http://phipster.org/

Genes (52):
- HSP90AA1 (heat shock protein 90 alpha family class A member 1)
- FN1 (fibronectin 1)
- SRC (SRC proto-oncogene, non-receptor tyrosine kinase)
- ATM (ATM serine/threonine kinase)
- YWHAG (tyrosine 3-monooxygenase/tryptophan 5-monooxygenase activation protein gamma)
- HNRNPA3 (heterogeneous nuclear ribonucleoprotein A3)
- ENAH (ENAH actin regulator)
- YWHAH (tyrosine 3-monooxygenase/tryptophan 5-monooxygenase activation protein eta)
- U2AF2 (U2 small nuclear RNA auxiliary factor 2)
- SFPQ (splicing factor proline and glutamine rich)
- EZR (ezrin)
- YWHAQ (tyrosine 3-monooxygenase/tryptophan 5-monooxygenase activation protein theta)
- RPL23 (ribosomal protein L23)
- SRPK2 (SRSF protein kinase 2)
- CDK2 (cyclin dependent kinase 2)
- HNRNPA2B1 (heterogeneous nuclear ribonucleoprotein A2/B1)
- GRB2 (growth factor receptor bound protein 2)
- BAG3 (BAG cochaperone 3)
- PABPC4 (poly(A) binding protein cytoplasmic 4)
- DAZAP1 (DAZ associated protein 1)
- ITGA4 (integrin subunit alpha 4)
- FASLG (Fas ligand)
- YWHAE (tyrosine 3-monooxygenase/tryptophan 5-monooxygenase activation protein epsilon)
- VCAM1 (vascular cell adhesion molecule 1)
- ESR1 (estrogen receptor 1)
- DIAPH1 (diaphanous related formin 1)
- TTN (titin)
- LRRK2 (leucine rich repeat kinase 2)
- SFN (stratifin)
- SRSF3 (serine and arginine rich splicing factor 3)
- HNRNPM (heterogeneous nuclear ribonucleoprotein M)
- RPS20 (ribosomal protein S20)
- NUCLEOLIN (nucleolin multifunctional protein)
- YWHAB (tyrosine 3-monooxygenase/tryptophan 5-monooxygenase activation protein beta)
- CSNK2A1 (casein kinase 2 alpha 1)
- SYVN1 (synoviolin 1)
- STAT3 (signal transducer and activator of transcription 3)
- TRIM28 (tripartite motif containing 28)
- GABARAP (GABA type A receptor-associated protein)
- ELAVL1 (ELAV like RNA binding protein 1)
- B2M (beta-2-microglobulin)
- HNRNPA0 (heterogeneous nuclear ribonucleoprotein A0)
- ARHGEF4 (Rho guanine nucleotide exchange factor 4)
- HNRNPR (heterogeneous nuclear ribonucleoprotein R)
- UBD (ubiquitin like modifier D)
- STAT1 (signal transducer and activator of transcription 1)
- YWHAZ (tyrosine 3-monooxygenase/tryptophan 5-monooxygenase activation protein zeta)
- CTNNB1 (catenin beta 1)
- GSK3B (glycogen synthase kinase 3 beta)
- PFAS (phosphoribosylformylglycinamidine synthase)
- CD8A (CD8 subunit alpha)
- APP (amyloid beta precursor protein)

Gene list: Human papillomavirus 151 putative E2 product (gene: E2)
